microRNA set: CA10
Species: Homo sapiens
Database: miEAA, NPInter mature

microRNAs (21):
- hsa-miR-1275
- hsa-miR-128-3p
- hsa-miR-1294
- hsa-miR-130a-3p
- hsa-miR-181a-2-3p
- hsa-miR-185-3p
- hsa-miR-205-3p
- hsa-miR-216a-3p
- hsa-miR-27a-3p
- hsa-miR-27b-3p
- hsa-miR-3153
- hsa-miR-3154
- hsa-miR-3179
- hsa-miR-3188
- hsa-miR-3681-3p
- hsa-miR-4306
- hsa-miR-4320
- hsa-miR-450b-3p
- hsa-miR-578
- hsa-miR-625-3p
- hsa-miR-769-3p
